Organism: Homo sapiens
Source: Gene Ontology annotations
Aspect: biological process
Evidence codes: IBA biological aspect of ancestor; IEA electronic annotation

Genes annotated directly (4):
- OXT (oxytocin/neurophysin I prepropeptide): involved in, IBA; IEA
- CRHBP (corticotropin releasing hormone binding protein): involved in, IEA
- AVPR1A (arginine vasopressin receptor 1A): involved in, IEA
- AVP (arginine vasopressin): involved in, IBA; IEA

GO term: maternal aggressive behavior
Aggressive behavior of a female to protect her offspring from a threat.
Identifier: GO:0002125
Synonyms: maternal aggression
Parent terms: is a aggressive behavior
